Organism: Mus musculus
Source: miEAA, Cellular miRNAome Highly expressed mature

microRNAs (13):
mmu-miR-99b-5p, mmu-let-7f-5p, mmu-let-7c-5p, mmu-miR-27a-3p, mmu-miR-21a-5p, mmu-miR-181a-5p, mmu-miR-31-5p, mmu-miR-92a-3p, mmu-miR-22-3p, mmu-miR-100-5p, mmu-miR-30d-5p, mmu-miR-205-5p, mmu-miR-10a-5p

microRNA set: Highly expressed in Small airway epithelial cell
